Organism: Homo sapiens
Source: Harmonizome dataset WikiPathways Pathways 2024
Set type: pathway
Association: protein-pathway associations from curated pathways
Measurement: association by literature curation

Genes (201):
AANAT, ADA, ADCY1, ADIPOQ, ADORA1, ADORA2A, AGRP, AHCY, AHR, ARNT, ARNT2, ATF4, ATF5, ATOH7, AVP, BHLHE40, BHLHE41, BMAL1, BMAL2, BTBD9, BTRC, CARTPT, CAVIN3, CCAR2, CDK4,
CHRM1, CHRNB2, CIART, CIPC, CLDN4, CLOCK, CPT1A, CREB1, CREM, CRH, CRTC1, CRX, CRY1, CRY2, CSNK1D, CSNK1E, CST3, CUL1, DBP, DDC, DDX5, DHX9, DRD1, DRD2, DRD3,
DRD4, DYRK1A, EGR1, EGR3, EP300, EZH2, F7, FAS, FBXL3, FBXW11, GFPT1, GHRH, GHRL, GNA11, GNAQ, GSK3B, HCRTR1, HCRTR2, HDAC1, HDAC2, HDAC3, HEBP1, HNF1B, HNRNPD, HNRNPU,
HOMER1, HS3ST2, HTR7, ID2, ID3, ID4, IL6, JUN, JUND, KCND2, KCNH7, KCNMA1, KDM5A, KLF10, KLF9, KMT2A, LEP, LGR4, MAGED1, MAGEL2, MAPK10, MAPK8, MAPK9, MC3R, METTL3,
MTA1, MTNR1A, MTNR1B, MTTP, MYBBP1A, NAGLU, NAMPT, NCOA2, NCOR1, NFIL3, NGFR, NKX2-1, NLGN1, NMS, NOCT, NONO, NOS2, NPAS2, NPS, NPY2R, NR1D1, NR1D2, NR1H3, NR2F6, NRIP1,
NTRK1, NTRK3, OGT, OPN3, OPN4, OPRL1, PASD1, PAX4, PER1, PER2, PER3, PHLPP1, PML, PPARA, PPARG, PPARGC1A, PPP1CA, PPP1CB, PPP1CC, PRF1, PRKAA1, PRKAA2, PRKCG, PRKDC, PRKG2,
PRMT5, PROK1, PROK2, PROKR1, PROKR2, PROX1, PSPC1, PTEN, PTGDS, RAI1, RBM4, RBM4B, RELB, ROCK2, RORA, RORB, RORC, RPS27A, SERPINE1, SETX, SFPQ, SFTPC, SIK1, SIN3A, SIRT1,
SIX3, SKP1, SLC6A4, SLC9A3, SOX14, SREBF1, STAR, SUV39H1, SUV39H2, TH, THRAP3, TIMELESS, TNFRSF11A, TOP1, TOP2A, TP53, TPH1, TPH2, TYMS, UBA52, UBC, UBE3A, USP2, UTS2, UTS2R,
ZFHX3

Set: Circadian rhythm genes
Link: https://www.wikipathways.org/pathways/WP3594.html
